Gene set: DNA damage checkpoint variant WBPhenotype:0000741
Species: Caenorhabditis elegans
Database: WormEnrichr library Phenotypes WormBase 2018
Set type: genes associated with a phenotype

Genes (9):
- hus-1 (Checkpoint protein)
- gid-7 (CTLH domain-containing protein;WD_REPEATS_REGION domain-containing protein)
- clk-2 (Telomere length regulation protein clk-2)
- rad-51 (DNA repair protein RAD51 homolog)
- akap-17A (RRM domain-containing protein)
- chk-1 (Serine/threonine-protein kinase chk-1)
- drh-3 (Helicase ATP-binding domain-containing protein)
- fem-3 (Sex-determination protein fem-3)
- gen-1 (GEN1 Holliday junction resolvase homolog)
